Organism: Homo sapiens
Source: Enrichr library Virus-Host PPI P-HIPSTer 2020
Set type: human proteins that interact, or are predicted to interact, with a virus or viral protein
Resource: http://phipster.org/

Genes (11):
SUMO2, STAT3, APP, YWHAZ, CUL1, NPM1, TP53, CDK2, UBC, CUL3, GRB2

Gene list: Human rhinovirus A82 3D
